Gene list: LINC00562
Species: Homo sapiens
Database: Enrichr library lncHUB lncRNA Co-Expression
Set type: genes whose expression correlates most with the named gene across public RNA-seq samples
Resource: https://amp.pharm.mssm.edu/lnchub/

Genes (100):
LRRC37A2, SPDYE2, GPALPP1, NUDT13, OCLM, XPO4, ATP8B4, NPIPB9, NPIPB8, DGKH, ADGRE2, LRTM3, TAS2R46, FAM186B, ARID1B, ABHD18, ZNF141, ZNF81, TSSK4, EBLN2, CEP152, ZNF207, ATAD5, LCOR, MACROH2A1,
SPDYE21, AGO3, INO80D, MIS18BP1, NPIPB5, VPS13C, CD160, ANKRD36, GAPT, ANKRD36B, CNTRL, SPDYE16, TRIM13, SETDB2, PHIP, ARL17A, SPDYE9, SPN, POU5F2, HELZ, SPDYE6, TAS2R50, TAS2R43, MYCBP2, BRCA2,
CCDC200, INTS6, SMG1, ITGA4, SPDYE1, ZNF852, NUTM2G, S100Z, NAA16, TPP2, ZMYM2, SPDYE5, ARRDC5, BTBD18, C6orf163, TEX52, BAZ2B, MPHOSPH9, TNRC6B, SUGT1, N4BP2L2, ZNF66, RBM26, ARL17B, ANKRD61,
TAS2R10, LRRC37A, MDM4, WDFY2, FRYL, GCNT7, PROX2, ZNF808, NKTR, MTRF1, HELB, ZNF169, RC3H1, GAB3, SPDYE8, ZMYM6, TAS2R13, SPDYE2B, PAN3, ADAT2, ANKAR, NPIPB6, TYW5, ZNF326, POLG2
